Organism: Homo sapiens
Source: Harmonizome dataset GeneRIF Biological Term Annotations
Set type: biological term
Association: gene-biological term associations from literature-supported statements describing functions of genes
Measurement: association by literature curation

Genes (21):
- AKT1 (AKT serine/threonine kinase 1)
- ATP5IF1 (ATP synthase inhibitory factor subunit 1)
- BRMS1 (BRMS1 transcriptional repressor and anoikis regulator)
- COL4A3 (collagen type IV alpha 3 chain)
- COL4A5 (collagen type IV alpha 5 chain)
- CTNNB1 (catenin beta 1)
- DNAH11 (dynein axonemal heavy chain 11)
- EGF (epidermal growth factor)
- EGFR (epidermal growth factor receptor)
- ELN (elastin)
- GJA1 (gap junction protein alpha 1)
- HRH4 (histamine receptor H4)
- IMPDH2 (inosine monophosphate dehydrogenase 2)
- MMP7 (matrix metallopeptidase 7)
- PSEN1 (presenilin 1)
- ROMO1 (reactive oxygen species modulator 1)
- TBK1 (TANK binding kinase 1)
- TPT1 (tumor protein, translationally-controlled 1)
- TUBB1 (tubulin beta 1 class VI)
- TYRP1 (tyrosinase related protein 1)
- VEGFA (vascular endothelial growth factor A)

Gene set: ultrastructure
